Gene set: PMC9326056-Table 3.xlsx-Sheet1-Down-regulated In Cancer And Associate With Better Survival
Species: Homo sapiens
Database: Enrichr library Rummagene signatures
Study: PMC9326056
Set type: gene sets mined from supplementary tables of open-access papers
Resource: https://rummagene.com/

Labelled down (423):
PLD4, AGO4, ZNF880, AACS, OXNAD1, ABCA7, PPARGC1B, CYP7B1, DNM2, TCEANC, TMEM132C, EHF, EZH1, SATB1, PPIP5K2, CUBN, ZBTB49, SYNE3, USP54, TMEM220, GPRASP1, IKZF4, GPR55, KLHDC1, NPY5R,
TTC21A, ZNF561, ATP9B, FRZB, TXK, SPATA32, ZNF347, TMC1, MANEAL, FAIM2, NYNRIN, GTF2IRD2B, AMY1A, CLEC14A, TBC1D17, TMEM150C, ZNF471, PRKCH, N4BP3, AHDC1, ZNF852, CD40LG, CCDC30, PARD3B, PAOX,
PP2D1, GPRIN2, MAP3K1, MBTD1, FAM107A, CSK, ATP2A3, ELF2, GDF7, AHCYL2, GH1, ATXN7, TRPS1, SLC23A1, CCDC159, RUFY3, ZFP3, HIPK1, KIAA1328, PKD1, EPHX3, MAP1LC3A, PDZD2, SLC35E2A, ZNF878,
TLR5, UBAP1L, ZNF426, ACOX3, HOOK1, WDTC1, AMY2B, HCAR1, ODF4, SAMD10, SPNS3, ZNF791, MAU2, ATOSA, TOP2B, TBL1X, ADARB2, RND1, AGBL3, PPM1M, RPS6KA5, DENND1C, P2RY14, WDR19, FAM120C,
FAM3D, SBF1, MON2, GRAMD1C, XCR1, LIMD1, PKLR, MASP2, GIMAP7, CDK19, SPACA4, PDIK1L, TRIOBP, BHLHE22, ARID4A, ZFP82, SCARA5, NCALD, FUT2BP, KLRB1, ZCWPW2, FRAT1, SPNS2, KCNIP2, CCDC97,
CHDH, GYPC, RMND5B, ZSWIM4, FAT4, CD5, MTHFR, GMPPB, PXMP4, KL, SLC18B1, EPB41, RAB11B, CAMK1D, C1QTNF7, PITPNM3, SHE, ANKRD13A, SLC46A2, ZNF333, CYP4X1, FOXO4, EPC1, SCYL3, EVA1C,
ZZEF1, YPEL3, DDI2, RASSF5, PTPN18, LRRC74A, SASH1, CSH1, NISCH, TSHZ1, USP4, CFLAR, CRACR2B, RASGEF1B, WDR37, VWCE, RAMP3, CFAP184, FAM193A, SIM2, KAZN, HLF, DUOXA1, TMSB4X, PYROXD1,
YTHDC2, PER3, FUCA1, ZNF382, CFP, TNRC6C, FNBP1, DENND2D, SHMT1, BLNK, KLB, LIPI, SPSB3, POLH, ANKMY1, PLXNB1, FAM162B, NFIA, MYO5B, RALGPS1, PLSCR4, WDR62, ANO8, ARHGEF10L, FEM1A,
NOSTRIN, GNMT, SH2B1, MAP3K6, ANKRD28, ZBED3, TCHP, IKBKB, GRHL3, ITM2A, PAQR8, ACAA1, KMT2C, SH3BP5, FAM107B, SIGIRR, CDKN1B, KIT, MAST4, HDAC6, ARHGEF3, GIMAP1, DEAF1, MLLT6, LRRC56,
LMO4, MPND, OGFRL1, CAPN7, ADAM33, CCDC146, IP6K1, HERC1, RGS5, ARHGEF6, GARRE1, ECHDC2, NAGK, MBNL3, NFIC, ZFP2, RAB37, FCN1, TIFA, TJP3, CYP8B1, RCSD1, VMAC, PTPRN2, FUT2,
DAPK2, VPS13D, NBEAL2, NTN1, GH2, LIPE, TBL1Y, GPR12, SMIM14, KANK3, NCOA1, TPRG1, IRAG2, RNF225, CSH2, TESK2, MTF1, MADD, LIN54, PIK3C2B, CYP27A1, AQP5, CACNA1D, NCCRP1, SLC25A23,
TMEM80, KIAA1217, PBRM1, DUSP16, DCLRE1C, SACK1E, ZC3H6, NKX2-3, IFFO1, LRRC20, BOC, RNASE13, JADE1, LCORL, NOS2, SNRK, ZNF160, USP6NL, DMBT1, RNF150, LMF1, ULK3, PRDM2, ZNF670, AMY1B,
EXPH5, DPY19L3, IQCK, ANKRD55, USHBP1, CELF2, IKZF2, GLTPD2, RDH13, NICN1, TTC34, PER2, PPFIBP2, SLC5A9, PITX1, GAK, GTF2IRD2, NXPE4, MAP3K14, SLC13A2, ZKSCAN7, PTPN13, CGNL1, ZNF136, KIF13B,
CENPC, PCM1, ABCB1, NCOA2, MTMR12, SEMA4D, ATG9B, RAMP2, CBX7, ERBB3, IL20RA, GRIN2C, ZNF266, ABCD2, ADCY4, TIAM1, SH2D4A, RNF224, AMY1C, RSPO1, CCDC149, ALDH2, AVPR2, TCP11L2, AZGP1,
GNG7, ZNF562, DNAH1, FCN2, LPIN1, MAGIX, EPB41L4A, DTX1, CABLES1, IFT140, IPCEF1, MED16, KIF27, PHACTR4, SPINK7, FAM13B, AMY2A, CLDN10, VILL, FAM221B, SIDT1, DOC2B, STK38, CA5B, SLC35E2B,
SGSM2, RREB1, WDR48, PCF11, CREBRF, TCEANC2, AQP1, BEND5, UBN2, TADA2B, ZFP14, GIMAP6, INSR, ZNF566, TRIM35, NRIP2, LENG9, ARHGAP26, ITSN2, USP9Y, D2HGDH, RGS13, GARNL3, HACE1, ZNF879,
IL34, ATXN7L1, F5, USP19, CSHL1, RBSN, HECTD4, APPL1, MEIS1, SESN1, CYB561D1, CPEB3, TRMT44, PNPLA7, ZNF665, INTS10, PSD4, ZFP28, IL17A, NFKBIZ, ART4, PCP4L1, RAF1
